Compounds and their targets, Probes & Drugs
Organism: Homo sapiens

PD090663: HTR7 (cellular pActivity 8.08); HTR1A (cellular pActivity 6.91); DRD2 (cellular pActivity 7.03)
DISULERGINE: HTR7 (inhibitor; biochemical pActivity 7.75)
JO146: HTRA (biochemical pActivity 4.78); ELANE (covalent; biochemical pActivity 5.94); CELA2A (covalent)
PD193616: HTRA1 (binding agent; covalent)
HTRA1-IN-1: HTRA1 (biochemical pActivity 7.89)
UCF 101: HTRA2 (biochemical pActivity 4.75)
haletazole: HTT (biochemical pActivity 4.45)
DECOMINOL: HTT (biochemical pActivity 4.45)
WAY-297242: HTT (biochemical pActivity 4.45)
PD229233: HTT (biochemical pActivity 4.45)
PD229603: HTT (biochemical pActivity 4.45)
PD241208: HTT (biochemical pActivity 4.45)
WAY-641820: HTT (biochemical pActivity 4.45); ALDH1A1 (biochemical pActivity 4.4)
PD233116: HTT (biochemical pActivity 4.45); ALDH1A1 (biochemical pActivity 4.65)
WAY-335773: HTT (biochemical pActivity 4.45); ALDH1A1 (biochemical pActivity 5.5)
WAY-334031: HTT (biochemical pActivity 4.45); AMPC (biochemical pActivity 4.0)
PD228931: HTT (biochemical pActivity 4.45); HPGD (biochemical pActivity 5.6)
PD228271: HTT (biochemical pActivity 4.45); NPSR1 (biochemical pActivity 5.4)
WAY-616838: HTT (biochemical pActivity 4.45); NS1 (biochemical pActivity 4.55)
ML076 Analog: HTT (biochemical pActivity 4.45); NS1 (biochemical pActivity 4.8)
Chalepensin: HTT (biochemical pActivity 4.45); RORC (biochemical pActivity 4.45); FTL (biochemical pActivity 4.7)
WAY-331203: HTT (biochemical pActivity 4.45); RORC (biochemical pActivity 5.35); AMPC (biochemical pActivity 6.15)
WAY-331819: HTT (biochemical pActivity 4.45); TGR (biochemical pActivity 4.3)
WAY-302075: HTT (biochemical pActivity 4.5); AMPC (biochemical pActivity 5.45)
FOMOCAINE: HTT (biochemical pActivity 4.5); FTL (biochemical pActivity 4.55)
PD229264: HTT (biochemical pActivity 4.5); KDM4E (biochemical pActivity 4.4)
PD229604: HTT (biochemical pActivity 4.5); NPSR1 (biochemical pActivity 4.7)
NIHYDRAZONE: HTT (biochemical pActivity 4.5); TDP1 (biochemical pActivity 4.2); RORC (biochemical pActivity 5.15)
ACETOMENAPHTHONE: HTT (biochemical pActivity 4.55)
WAY-310696: HTT (biochemical pActivity 4.55); AMPC (biochemical pActivity 4.35)
WAY-645129: HTT (biochemical pActivity 4.55); FTL (biochemical pActivity 4.55)
PD226008: HTT (biochemical pActivity 4.6)
WAY-352990: HTT (biochemical pActivity 4.6); HPGD (biochemical pActivity 4.85); ALDH1A1 (biochemical pActivity 4.85)
PD182753: HTT (biochemical pActivity 4.6); HRH4 (cellular pActivity 4.74)
WAY-277933: HTT (biochemical pActivity 4.65); LMNA (biochemical pActivity 5.2); MAPT (biochemical pActivity 4.55)
GNF-PF-4453: HTT (biochemical pActivity 4.65); MAPT (biochemical pActivity 4.75)
PD228971: HTT (biochemical pActivity 4.65); MAPT (biochemical pActivity 4.88); RORC (biochemical pActivity 4.8)
Bicyclo Prostaglandin E2: HTT (biochemical pActivity 4.7)
WAY-625011: HTT (biochemical pActivity 4.7); FFP (biochemical pActivity 4.2); MCL1 (biochemical pActivity 5.45)
PD226374: HTT (biochemical pActivity 4.7); LMNA (biochemical pActivity 5.0)
